Set: JUND_MCF-7_hg19_1
Species: Homo sapiens
Database: Harmonizome dataset ENCODE Transcription Factor Binding Site Profiles
Set type: transcription factor binding site profile
Association: gene-transcription factor binding site profile associations by binding of transcription factor near transcription start site of gene in cell line
Measurement: transcription factor DNA-binding by ChIP-seq

Genes (1267):
AAGAB, ABCA12, ABCA15P, ABCA5, ABCB6, ABCD4, ABCF3, ABL1, ACADVL, ACLY, ACTB, ACTN1, ADARB1, ADCY5, ADGRF4, ADGRL1, ADNP, ADSS1, AFF4, AGAP11, AHI1, AHI1-DT, AHNAK, AIFM1, AIFM2,
AKAP1, AKAP10, AKAP8, ALG2, ALOXE3, AMDHD2, AMOTL1, AMOTL2, ANAPC2, ANKMY2, ANKRD13A, ANKRD13D, ANKRD18B, ANKRD22, ANKRD46, ANLN, ANP32B, ANTKMT, ANXA11, ANXA3, AP1B1, AP1G1, AP3B2, AP3S1, AP4B1,
AP4E1, AP4M1, APRT, AQP5, ARAP1, ARC, ARFGAP2, ARG2, ARHGAP10, ARHGAP27, ARHGEF1, ARID1A, ARID2, ARL6IP4, ARL6IP6, ARPC5L, ARRDC1-AS1, ASAH1, ASF1A, ASH1L, ATAD2, ATAD2B, ATF4, ATF5, ATG101,
ATG12, ATG14, ATG16L2, ATG5, ATG9B, ATN1, ATOSA, ATP5F1E, ATP8A1, ATP9A, ATPSCKMT, ATXN2L, AZIN1, B3GALNT2, B3GALT4, B3GAT3, BAG2, BAG3, BAG5, BARHL1, BAZ1A, BAZ1B, BCL11B, BCL2L1, BCL2L2,
BCL2L2-PABPN1, BCL3, BCL9L, BHLHA15, BICD2, BIRC2, BMS1, BNC1, BRPF1, BRWD1, BRWD1-AS1, BTBD19, BUD31, BZW1, BZW2, C19orf73, C1orf74, C1QTNF6, C2orf68, C5orf63, C6orf120, C8orf82, C9orf40, CACNA1H, CALHM3,
CALM1, CALM3, CAMTA1, CANX, CAP2, CAPNS1, CAPS2, CASKIN2, CASZ1, CBR3, CCDC137, CCDC159, CCDC78, CCDC85C, CCND1, CCNI, CCT5, CD14, CD2AP, CD55, CD63, CD68, CDC42EP4, CDC42SE1, CDC50B,
CDCA7L, CDK10, CDS1, CEACAM22P, CEBPB, CELSR3, CEMP1, CENPN, CENPP, CENPU, CEP95, CFAP77, CFL1, CFL2, CGAS, CHD8, CHEK2, CHMP1A, CHMP2B, CHMP4C, CHPF, CIAO3, CIB1, CITED2, CLCN6,
CLDN7, CLK1, CLN8, CLTB, CLTC, CLU, CMC2, CMTR1, CMTR2, CNBP, CNOT6, COA5, COA8, COG5, COL7A1, COMMD5, COMTD1, COPS6, COQ10B, COQ8B, COX18, COX19, CPSF1, CPSF2, CREB1,
CREBZF, CRELD1, CREM, CRYM, CSGALNACT2, CSKMT, CSNK1G1, CSRNP1, CSRNP2, CST6, CTDNEP1, CTDSP1, CTDSP2, CTNNA1, CTNNAL1, CTNND2, CTR9, CTSA, CTTN, CTU2, CUL2, CUL4A, CUL7, CYB5R4, CYFIP1,
CYP20A1, CYP2R1, CYP51A1, CYREN, CYRIB, CYSRT1, DAGLB, DANCR, DAP3, DCLRE1B, DDAH2, DDIT3, DDIT4, DDX31, DDX5, DDX54, DDX55, DDX59, DENND4B, DENR, DGAT2, DIAPH1, DIPK2A, DKFZP434J0226, DKK1,
DLG4, DLX4, DMPK, DNAAF2, DNAJC5B, DNASE1L2, DNMBP, DPM2, DPY19L3, DPY19L4, DRC8, DSTYK, DTNA, DTYMK, DUS4L, DUSP1, DUSP28, DUSP6, DVL2, DYNLT4, E2F3, E2F6, ECPAS, EED, EEF1A1,
EEF1A2, EEF1D, EEF2, EFCAB11, EGFEM1P, EGR1, EHD1, EHMT1, EIF3B, EIF3J, EIF4A2, EIF4E2, EIF4H, EIF5, ELK4, ELMOD2, ELP2, ELP5, EMP3, EMX1, ENO1, ENO1-AS1, ENO3, ENOPH1, ENTPD2,
EPB41L4A-AS1, EPC1, EPCAM, EPN1, EPS15, EPS8, ERBB3, ERBIN, ERCC1, ERCC5, ERCC6L2, ERCC6L2-AS1, ESRP1, ESYT1, ESYT2, ESYT3, ETV2, EWSR1, EXD3, EZR, F3, FAAH, FADD, FAM110A, FAM120B,
FAM131A, FAM184A, FAM20B, FAM217B, FAM43A, FAM53C, FBF1, FBXL17, FBXO32, FBXO34, FDX2, FER, FER1L4, FIGN, FLCN, FLJ30679, FMO9P, FNDC3B, FOS, FOSL1, FOSL2, FOXA1, FOXO3, FRAT1, FRMD6-AS1,
FUNDC2, FUS, FUT8, GABPB1, GABPB1-IT1, GABPB2, GADD45B, GADD45G, GAN, GAPDH, GARIN2, GARS1, GATA3, GATD3, GBE1, GDPGP1, GET4, GH1, GIPC1, GLG1, GLI1, GLI3, GLUD1, GLYR1, GMEB2,
GMFB, GNB2, GNG5, GPD2, GPN2, GPNMB, GPR3, GPR87, GPRC5A, GPRC5C, GRB2, GREB1, GRHL2, GSAP, GSE1, GSK3B, GSPT1, GTF2A1, GTF2I, GTF3C4, GTF3C6, GYG1, H1-2, H1-3, H1-4,
H1-5, H2AC20, H2AC21, H2AC6, H2AC7, H2AX, H2BC21, H2BC4, H2BC5, H2BC7, H3-3B, H3C4, H4C3, H4C5, H4C8, HAGHL, HAP1, HAUS5, HAUS8, HBQ1, HCFC1R1, HDAC2, HEATR5A, HEBP2, HECTD1,
HELZ, HERPUD1, HES1, HEXA, HEXA-AS1, HEXB, HEXIM1, HGSNAT, HIBADH, HID1, HINT3, HIPK3, HIRA, HIVEP2, HNRNPA0, HNRNPDL, HNRNPH1, HOXB7, HOXC10, HPD, HPS4, HSCB, HSP90AB1, HSPA13, HSPB1,
HSPB8, HSPD1, HSPE1, HSPE1-MOB4, HTR5A, HUS1, ICA1, ID1, IDE, IDI1, IER3, IER5, IFITM10, IFNGR1, IFRD1, IFT122, IFT52, IGFBP6, IGSF9, IKBKG, IL15RA, IL4I1, IMMP2L, IMPDH2, INAVA,
INF2, INO80C, INPP5E, INPP5K, INSM2, INTS10, INTS6, IQCH, IRF2BP2, IRF2BPL, ISG20, IST1, ITGA2, ITGA5, ITGB1, ITGB5, ITIH4, ITPKC, JADE2, JAK2, JMJD6, JUN, JUNB, JUP, KANSL3,
KAT6A, KCNB1, KCNJ4, KCTD11, KCTD20, KCTD5, KDM4C, KDM5B, KDM6B, KDSR, KEAP1, KIAA0319, KIAA0513, KIAA1586, KICS2, KIF16B, KIF26A, KIF5B, KLC1, KLC2, KLF10, KLF6, KLHL41, KLK6, KLLN,
KMT2E, KMT5B, KPNA7, KRT18, KRT19, KRT8, KRTCAP3, L1CAM, LAD1, LANCL2, LARGE1, LBX2, LDLRAD1, LGALS3, LHB, LINC00273, LINC00862, LINC01011, LINC01465, LINC01555, LLGL2, LMNA, LMNB1, LNPEP, LNX2,
LOC100130880, LOC100287036, LOC100287944, LOC100288181, LOC100288748, LOC100288846, LOC100506713, LOC100507501, LOC155060, LOC646903, LOC647323, LPAR2, LRATD2, LRCH1, LRCH3, LRP1, LRP10, LRP6, LRPPRC, LRRC1, LRRC14, LRRC24, LRRC58, LSM14B, LSMEM1,
LSR, LY6D, LYPD3, MACC1, MACROD1, MAF, MAF1, MAFG, MAFG-AS1, MALAT1, MAML3, MAN1A2, MAN2C1, MAP1S, MAP7D1, MAPK6, MAPKAP1, MARCHF7, MARK3, MAST1, MATCAP2, MAZ, MBD4, MBNL1, MBTD1,
MBTPS1, MC1R, MCEE, MCL1, MCM4, MCM7, MDC1, MED12L, MED26, MEF2D, MEMO1, MEPCE, METTL23, MFAP3L, MFSD11, MIA2, MIAT, MICALL2, MIDN, MIR132, MIR141, MIR1538, MIR200C, MIR203A, MIR203B,
MIR212, MIR22, MIR22HG, MIR3175, MIR3178, MIR3190, MIR3191, MIR3193, MIR3648-1, MIR3678, MIR3687-1, MIR4429, MIR4449, MIR4492, MIR4505, MIR4519, MIR4530, MIR4651, MIR4658, MIR4669, MIR4674, MIR4713, MIR4715, MIR4733, MIR4738,
MIR4761, MIR4795, MIR548AD, MIR636, MIR663A, MIR9-1, MIRLET7I, MISP, MKKS, MLLT11, MLPH, MMAA, MMS19, MNT, MOB4, MPHOSPH10, MPV17, MROH8, MRPL24, MRPL4, MRPL40, MRPL44, MRPL46, MRPS11, MSX2,
MT2A, MTCH1, MTERF3, MTF2, MTG2, MTHFR, MTHFSD, MXD1, MXD3, MYBL1, MYC, MYCBP2, MYH16, MYL12B, MYL6, MYL6B, MYLIP, MYO6, MYO9B, N4BP3, NAA15, NACA4P, NAMPT, NAP1L1, NAPEPLD,
NAT9, NBEAL1, NCALD, NCBP3, NDST2, NDUFB1, NDUFC1, NDUFC2, NDUFC2-KCTD14, NEAT1, NEBL, NEK2, NEK6, NELFA, NEU1, NEURL2, NF1, NFAT5, NFATC4, NFE2L2, NFKBIA, NFX1, NFYB, NMD3, NME1,
NME1-NME2, NOCT, NOL10, NOL7, NOL8, NOTCH1, NOTCH3, NOXA1, NPAS4, NPC1, NPL, NR1D1, NR4A2, NR6A1, NRAS, NRBP1, NSMCE3, NSUN7, NTMT1, NUAK1, NUP62, OGA, ORAI1, ORAI3, OSBPL10,
OSBPL1A, OSER1, OSGIN1, OSGIN2, OTUD7B, OXLD1, OXR1, P4HTM, PA2G4, PA2G4P4, PABPC1, PABPC1L, PADI3, PAFAH1B3, PAIP2, PAPOLA, PAWR, PAXIP1, PAXX, PCBP1, PCBP1-AS1, PCBP2, PCID2, PCK2, PDAP1,
PDCD6, PDE8A, PDF, PDLIM7, PDZK1, PERP, PEX39, PFN1, PFN2, PHF19, PHIP, PHLDA2, PHTF1, PI4KA, PIK3R3, PIP5KL1, PITRM1, PKIA, PKM, PKNOX1, PKP3, PLCG1, PLD1, PLEKHA7, PLEKHH1,
PLEKHJ1, PLEKHN1, PLGRKT, PLOD3, PLS1, PMEPA1, PMF1, PMF1-BGLAP, PNN, PNRC1, POFUT3, POGLUT3, POLG, POLG2, POLR1D, POLR1G, POLR2A, POLR2L, POP1, POR, PPDPF, PPFIA3, PPIL4, PPP1CA, PPP1R13L,
PPP1R14B, PPP1R35, PPP2R5B, PPP2R5E, PPP4R3A, PPP6R1, PRC1, PRDM10, PRDM10-DT, PRDM15, PRECSIT, PRELID1, PRELID3A, PRKAB2, PRKAG1, PRKCI, PRKDC, PRKRIP1, PRMT1, PRPF40A, PRR14L, PRR19, PRR7, PRSS22, PRSS23,
PSAP, PSIP1, PSMC1, PSMC3, PSMC3IP, PSMD14, PSMD2, PSMD9, PSME1, PSMG1, PSMG3, PTBP3, PTDSS1, PTEN, PTGR1, PTP4A1, PTPN21, PTPRCAP, PTPRE, PURB, PXT1, PYGO2, RAB24, RAB25, RAB33B,
RAD23A, RAET1L, RALA, RAP2B, RAPGEF3, RARG, RASEF, RBL1, RBM14, RBM14-RBM4, RBM25, RBM42, RBM47, RBPJ, RCE1, RCOR1, RDH13, RECQL4, REL, REPIN1, RESF1, REV3L, REXO1, RFX1, RFX3,
RGL2, RGS10, RHBDD3, RHBDF1, RHOB, RHOBTB3, RIC8B, RIDA, RIMKLA, RIN1, RIPK2, RITA1, RMND5B, RNASEK, RNASEK-C17orf49, RND3, RNF114, RNF166, RNF168, RNF19A, RNF208, RNF223, RNF39, RNF44, RNU4ATAC,
RO60, ROGDI, RPAP3, RPL13, RPL30, RPL35, RPL41, RPN2, RPP25L, RPS15A, RPS21, RPS29, RPSA, RRAS, RRM2, RTBDN, RTKN2, RTN4, RUNDC3A, RUSF1, S100A1, S100A10, S100A2, SACK1G, SALL4,
SAMD4A, SCAF1, SCAF8, SCAMP1, SCAND1, SCARNA16, SCARNA27, SCFD1, SCN1B, SCO2, SCRIB, SDC4, SEC14L1, SEC61B, SEMA3B, SEMA6A, SEPTIN7, SERPINA3, SERTAD1, SF3A2, SGK3, SGMS1, SGMS2, SH2B2, SH2D3A,
SH3BGRL3, SHARPIN, SHC3, SHLD2, SHTN1, SIAH2, SIX5, SKIL, SLC12A2, SLC16A6, SLC22A4, SLC25A10, SLC25A24, SLC25A28, SLC25A36, SLC25A45, SLC25A6, SLC29A2, SLC2A4RG, SLC33A2, SLC35C1, SLC35E2A, SLC35E2B, SLC37A3, SLC38A12,
SLC38A2, SLC39A6, SLC41A1, SLC44A1, SLC45A4, SLC50A1, SLC5A11, SLC9A8, SLFN12, SLX4IP, SMARCA2, SMARCD2, SMC3, SMS, SNAP25, SNAP29, SNAPC5, SNHG11, SNHG15, SNHG20, SNORA11B, SNORA13, SNORA17A, SNORA17B, SNORA26,
SNORA50C, SNORA57, SNORA6, SNORA67, SNORA71E, SNORA9, SNORD104, SNORD2, SNORD60, SNORD68, SNRNP35, SOAT1, SOD2, SP3, SPATA12, SPATA2L, SPATA33, SPG7, SPHK1, SPINK13, SPINT1, SPRED1, SPRED2, SPTBN2, SPTSSB,
SRA1, SREK1, SRI, SRRD, SRSF2, SS18, SSBP2, SSH3, SSNA1, SSR4P1, STARD7, STAT1, STAT3, STC2, STK35, STK40, STRADA, STT3B, STX16, STX16-NPEPL1, STX18, STX6, STYX, SUN2, SUPT4H1,
SVIL, SYCP2, SYT7, SYT8, TACSTD2, TAGLN2, TBCE, TBL1X, TCP11L2, TDP1, TEAD1, TEAD3, TEDC1, TEX2, TEX22, TFAP2C, TFE3, TFF1, TGFBR2, THEM6, THOC6, TIGD1, TIGD5, TM9SF1, TMED10,
TMEM105, TMEM120A, TMEM179B, TMEM184A, TMEM198, TMEM205, TMEM243, TMEM39B, TMEM41A, TMEM64, TMEM65, TMSB4X, TNFAIP3, TNFRSF6B, TNRC18, TOB1, TOB2, TOR1AIP1, TP53, TP53BP2, TPBG, TPD52L1, TPD52L2, TRAF1, TRAF3IP2-AS1,
TRAPPC14, TRAPPC9, TRIB1, TRIM25, TRIM65, TRIM9, TRIP6, TRIQK, TRIR, TRNAU1AP, TRPV3, TSC1, TSC22D2, TSEN54, TSPAN4, TUBA1C, TUBB2B, TUBB3, TUBB6, TUBGCP2, TUT7, TYSND1, UBA52, UBALD1, UBC,
UBE2B, UBE2D2, UBE2H, UBE2Q1, UBE2R2, UBN1, UBR5, UBTD1, UBTF, UCHL5, UCKL1, UFL1, UFSP1, UGCG, UIMC1, ULBP1, UNC13D, UNC50, UNK, UPP1, URM1, USP12, USP3, USP36, USP38,
UTP18, VANGL2, VASP, VAV2, VCP, VCPKMT, VEZF1, VGF, VPS28, VPS35L, VPS37B, VPS9D1, VTI1B, VTRNA1-2, WAC, WARS1, WDR25, WDR27, WDR31, WDR37, WDR6, WDR81, WDSUB1, WFDC2, WRAP53,
WWOX, XBP1, XKR7, XPO1, XRN2, XTBD1, YWHAZ, YY1AP1, ZBTB1, ZBTB25, ZBTB4, ZBTB45, ZBTB7B, ZC3H10, ZC3H14, ZC3H4, ZC3H6, ZC3HAV1, ZCCHC14, ZCWPW1, ZDHHC4, ZDHHC7, ZFAND3, ZFAND5, ZFAT,
ZFP1, ZFP14, ZFP3, ZFP36L2, ZFP62, ZFP64, ZFYVE16, ZHX2, ZKSCAN1, ZKSCAN2, ZMYM5, ZNF219, ZNF233, ZNF251, ZNF274, ZNF276, ZNF3, ZNF335, ZNF337, ZNF341, ZNF384, ZNF410, ZNF487, ZNF497, ZNF511,
ZNF517, ZNF518A, ZNF572, ZNF580, ZNF621, ZNF623, ZNF639, ZNF7, ZNF706, ZNF778, ZNF786, ZNF860, ZNHIT1, ZNHIT2, ZSCAN31, ZSWIM6, ZYX
